GO0007605 sensory perception of sound
Rattus norvegicus, miEAA, miRWalk GO mature

microRNAs (15):
rno-miR-99a-5p rno-miR-133a-3p rno-miR-29b-3p rno-miR-34a-5p rno-miR-222-3p rno-miR-223-3p rno-miR-145-5p rno-miR-100-5p rno-miR-27a-3p rno-miR-383-5p rno-let-7d-5p rno-miR-99b-5p rno-miR-221-3p rno-miR-214-3p rno-miR-30a-3p
